rhamnogalacturonan alpha-L-rhamnopyranosyl-(1->4)-alpha-D-galactopyranosyluronide lyase activity
Aspergillus nidulans FGSC A4, Gene Ontology annotations

Catalysis of the cleavage of rhamnogalacturonan, generating oligosaccharides of the form alpha-D-us-galacturonic acid-(1,2)-alpha-L-rhamnose-(1,4)-alpha-D-galacturonate-(1,2)-L-rhamnose-(1,2)-alpha-L-rhamnose-p-(1,4)-alpha-D-galacturonic acid, terminating at the non-reducing end with a hex-4-enopyranosyluronic acid residue.

Identifier: GO:0046576
Synonyms: rhamnogalacturonase B activity
Parent terms: is a carbon-oxygen lyase activity, acting on polysaccharides
Aspect: molecular function
Evidence codes: IBA biological aspect of ancestor; IDA direct assay; IEA electronic annotation

Genes annotated directly (1):
- rhgA: enables, IDA PMID:16844780; IBA; IEA
